# sphingolipid intramembrane carrier activity

Organism: Danio rerio
Source: Gene Ontology annotations
Aspect: molecular function
Evidence codes: ISS sequence or structural similarity

Enables the directed movement of sphingolipids into, out of or within a cell, or between cells. Sphingolipids are a class of lipids containing the long-chain amine diol sphingosine or a closely related base (a sphingoid).

Genes annotated directly (1):
- spns2 (SPNS lysolipid transporter 2, sphingosine-1-phosphate): enables, ISS

Further genes annotated to more specific terms (2):
atp10a atp10d

Identifier: GO:0046624
Parent terms: is a intramembrane lipid carrier activity
Child terms with annotated genes: glycosylceramide flippase activity (2)
